Organism: Caenorhabditis elegans
Source: WormBase phenotype annotations

Genes whose perturbation gives this phenotype (249):
- fsn-1: (RNAi) WBPaper00026667
- unc-17: (allele) WBPaper00006029; (RNAi) WBPaper00026667
- prx-2: (RNAi) WBPaper00026667
- rfip-2: (RNAi) WBPaper00026667
- snb-1: (allele) WB:WBVar00088815; (RNAi) WBPaper00026667
- apm-1: (RNAi) WBPaper00026667
- pen-2: (RNAi) WBPaper00026667
- mat-3: (RNAi) WBPaper00026667
- vps-26: (RNAi) WBPaper00026667
- sad-1: (RNAi) WBPaper00026667
- unc-75: (allele) WBPaper00006029
- Y81G3A.6: (RNAi) WBPaper00026667
- max-2 (Serine/threonine-protein kinase max-2;non-specific serine/threonine protein kinase): (RNAi) WBPaper00026667
- mth-2 (GPS domain-containing protein): (RNAi) WBPaper00026667
- pptr-1: (RNAi) WBPaper00026667
- aex-3: (RNAi) WBPaper00026667
- egl-3: (allele) WBPaper00040694; (RNAi) WBPaper00026667
- ulp-4 (Ubiquitin-like protease 4): (RNAi) WBPaper00026667
- C56G2.15: (RNAi) WBPaper00026667
- rack-1: (RNAi) WBPaper00026667
- ogdh-1: (RNAi) WBPaper00026667
- pamn-1: (RNAi) WBPaper00026667
- frm-8: (RNAi) WBPaper00026667
- ccb-1: (RNAi) WBPaper00026667
- F54G2.1 (BAI1-associated protein 3): (allele) WB:WBVar00250895
- let-60: (RNAi) WBPaper00026667
- C30F12.2: (allele) WBPaper00055419
- F35A5.8 (BAR domain-containing protein;SH3 domain-containing GRB2-like protein B1): (RNAi) WBPaper00026667
- pept-1: (RNAi) WBPaper00026667
- spc-1: (RNAi) WBPaper00026667
- dys-1: (RNAi) WBPaper00026667
- R02C2.1: (RNAi) WBPaper00026667
- wdr-23: (allele) WBPaper00042215; (RNAi) WBPaper00026667; (RNAi) WBPaper00042215
- agef-1: (RNAi) WBPaper00026667
- sbt-1: (RNAi) WBPaper00026667
- vps-4: (RNAi) WBPaper00026667
- srpa-72: (RNAi) WBPaper00026667
- exoc-8: (allele) WBPaper00040841
- smn-1: (allele) WBPaper00049807; (RNAi) WBPaper00049807
- T25B9.5: (RNAi) WBPaper00026667
- mpk-1: (RNAi) WBPaper00026667
- R10H10.4: (RNAi) WBPaper00026667
- inx-15: (RNAi) WBPaper00026667
- inx-8 (Innexin-8): (RNAi) WBPaper00026667
- unc-1: (allele) WB:WBVar00144139
- apa-2: (RNAi) WBPaper00026667
- flp-1: (RNAi) WBPaper00026667
- sphk-1: (RNAi) WBPaper00026667
- kin-18: (RNAi) WBPaper00026667
- ketn-1: (RNAi) WBPaper00026667
- nra-2: (allele) WBPaper00034730
- did-2: (RNAi) WBPaper00026667
- daf-42: (RNAi) WBPaper00026667
- F28C6.8: (RNAi) WBPaper00026667
- ppm-1.H: (RNAi) WBPaper00026667
- bcc-1: (RNAi) WBPaper00026667
- nlp-12: (RNAi) WBPaper00026667
- nlp-21: (allele) WB:WBVar00251435
- Y105E8B.17: (allele) WBPaper00040841
- unc-3: (allele) WBPaper00004310
- unc-10: (RNAi) WBPaper00026667
- arx-3: (RNAi) WBPaper00026667
- cho-1: (allele) WB:WBVar00249421
- smap-1: (RNAi) WBPaper00026667
- ehs-1: (allele) WBPaper00031112
- fkh-8: (RNAi) WBPaper00026667
- dig-1: (RNAi) WBPaper00026667
- pqn-13: (RNAi) WBPaper00026667
- unc-29: (allele) WBPaper00004310; (allele) WBPaper00059962
- myo-1: (RNAi) WBPaper00026667
- egl-10: (allele) WBPaper00035198; (RNAi) WBPaper00026667
- gsk-3: (RNAi) WBPaper00026667
- daf-15: (RNAi) WBPaper00026667
- lron-4: (RNAi) WBPaper00026667
- skr-7: (RNAi) WBPaper00026667
- C11E4.7: (RNAi) WBPaper00026667
- arr-1 (Beta-arrestin arr-1): (RNAi) WBPaper00026667
- nrfl-1: (RNAi) WBPaper00026667
- egl-15 (Myoblast growth factor receptor egl-15;receptor protein-tyrosine kinase): (RNAi) WBPaper00026667
- F13A2.4: (RNAi) WBPaper00026667
- npp-6: (RNAi) WBPaper00026667
- csnk-1: (RNAi) WBPaper00026667
- nemp-1: (RNAi) WBPaper00026667
- slc-36.2: (RNAi) WBPaper00026667
- nab-1: (RNAi) WBPaper00026667
- cab-1: (RNAi) WBPaper00026667
- aps-1: (RNAi) WBPaper00026667
- ppfr-1: (allele) WBPaper00051184
- kel-3: (allele) WB:WBVar00249648
- fshr-1 (G-protein coupled receptors family 1 profile domain-containing protein): (RNAi) WBPaper00026667
- egl-4: (allele) WBPaper00004310
- hpk-1: (RNAi) WBPaper00026667
- T06A10.108: (allele) WBPaper00051184
- unc-108: (allele) WBPaper00038528
- par-5: (RNAi) WBPaper00026667
- ubc-25: (RNAi) WBPaper00026667
- figo-1: (RNAi) WBPaper00026667
- unc-73: (allele) WBPaper00038528
- rpt-3 (putative 26S proteasome regulatory subunit 6B): (RNAi) WBPaper00026667
- ins-19: (RNAi) WBPaper00026667
- glr-4: (RNAi) WBPaper00026667
- taf-5: (RNAi) WBPaper00026667
- tnsl-1: (RNAi) WBPaper00026667
- cdk-5: (allele) WB:WBVar00249648
- dlc-1: (RNAi) WBPaper00026667
- par-3: (RNAi) WBPaper00026667
- skr-3: (RNAi) WBPaper00026667
- unc-2 (Voltage-dependent calcium channel type A subunit alpha-1): (RNAi) WBPaper00026667
- unc-7: (allele) WBPaper00033075
- apb-1: (RNAi) WBPaper00026667
- slo-1: (allele) WBPaper00053000
- aps-2: (RNAi) WBPaper00026667
- inx-10: (RNAi) WBPaper00026667
- let-70: (RNAi) WBPaper00026667
- myo-6: (RNAi) WBPaper00026667
- unc-26: (allele) WBPaper00004275
- nep-1: (RNAi) WBPaper00026667
- tap-1: (RNAi) WBPaper00026667
- Y81G3A.1: (RNAi) WBPaper00026667
- pat-6: (RNAi) WBPaper00026667
- tam-1: (RNAi) WBPaper00026667
- unc-104: (allele) WB:WBVar00143874
- T24B8.7: (allele) WB:WBVar00250071; (allele) WB:WBVar00250253
- unc-32: (allele) WBPaper00035198
- T27A3.5: (RNAi) WBPaper00026667
- nep-6: (RNAi) WBPaper00026667
- ric-4: (allele) WB:WBVar00088826; (RNAi) WBPaper00026667
- rle-1 (Regulation of longevity by E3 ubiquitin-protein ligase): (RNAi) WBPaper00026667
- mir-4932: (allele) WBPaper00049807
- ins-31: (RNAi) WBPaper00026667
- unc-13: (allele) WB:WBVar00142935; (allele) WB:WBVar00143104; (allele) WB:WBVar00143107; 4 more
- ckr-1: (allele) WBPaper00050231
- dkf-1: (allele) WBPaper00065161
- unc-68: (RNAi) WBPaper00026667
- vps-20 (Charged multivesicular body protein 6): (RNAi) WBPaper00026667
- ser-7: (RNAi) WBPaper00026667
- vha-12: (allele) WBPaper00040818
- pxn-2: (RNAi) WBPaper00026667
- M04C9.10: (allele) WBPaper00051184
- drp-1: (allele) WB:WBVar00250125
- rab-10: (RNAi) WBPaper00026667
- egl-21: (allele) WBPaper00040694; (RNAi) WBPaper00026667
- D1081.12: (RNAi) WBPaper00026667
- daf-7: (RNAi) WBPaper00026667
- mir-2: (allele) WBPaper00051184
- cpsf-4: (RNAi) WBPaper00026667
- dkf-2: (RNAi) WBPaper00026667
- txt-1: (RNAi) WBPaper00026667
- unc-41: (allele) WB:WBVar00143075
- wwp-1: (RNAi) WBPaper00026667
- gsp-1: (RNAi) WBPaper00026667
- D1081.4: (RNAi) WBPaper00026667
- unc-31: (allele) WBPaper00006029; (RNAi) WBPaper00026667
- syd-9 (Zinc finger protein syd-9): (allele) WBPaper00027711
- ric-7: (allele) WBPaper00040694; (allele) WBPaper00045008
- F58E10.8: (allele) WBPaper00040694; (allele) WBPaper00045008
- K06H7.8: (RNAi) WBPaper00026667
- K02F3.2: (RNAi) WBPaper00026667
- C24H11.1: (RNAi) WBPaper00026667
- cam-1: (RNAi) WBPaper00026667
- acy-1: (RNAi) WBPaper00026667
- usp-46: (RNAi) WBPaper00026667
- unc-11: (allele) WBPaper00032011
- C41C4.17: (RNAi) WBPaper00026667
- unc-18: (allele) WBPaper00038267; (RNAi) WBPaper00026667
- slmp-1: (RNAi) WBPaper00026667
- T20F5.7: (RNAi) WBPaper00026667
- unc-36: (allele) WB:WBVar00143063; (allele) WB:WBVar00143195; (RNAi) WBPaper00026667
- hum-1: (RNAi) WBPaper00026667
- sorf-2: (RNAi) WBPaper00026667
- eat-5: (RNAi) WBPaper00026667
- egl-30 (Guanine nucleotide-binding protein subunit alpha): (RNAi) WBPaper00026667; (RNAi) WBPaper00036653
- ZK809.8: (RNAi) WBPaper00026667
- fer-1: (allele) WBPaper00044487; (RNAi) WBPaper00026667
- pbo-1: (RNAi) WBPaper00026667
- rpl-41.2 (60S ribosomal protein L41): (RNAi) WBPaper00026667
- nasp-1: (RNAi) WBPaper00026667
- H08M01.1: (RNAi) WBPaper00026667
- sos-1: (RNAi) WBPaper00026667
- epic-1: (RNAi) WBPaper00026667
- pacs-1: (RNAi) WBPaper00026667
- droe-4: (allele) WBPaper00045008
- mrp-5: (RNAi) WBPaper00026667
- wdfy-2: (RNAi) WBPaper00026667
- inx-16: (RNAi) WBPaper00026667
- elpc-1: (allele) WBPaper00034713; (allele) WBPaper00035920
- acr-2: (allele) WBPaper00042180
- miro-1 (Mitochondrial Rho GTPase 1): (RNAi) WBPaper00026667
- gakh-1: (RNAi) WBPaper00026667
- M117.3: (RNAi) WBPaper00026667
- stam-1: (RNAi) WBPaper00026667
- pxf-1: (allele) WBPaper00064955; (RNAi) WBPaper00026667
- rbf-1: (RNAi) WBPaper00026667
- pdzd-8: (RNAi) WBPaper00026667
- R12C12.9: (RNAi) WBPaper00026667
- K10B4.3: (RNAi) WBPaper00026667
- eel-1: (RNAi) WBPaper00026667
- drl-1: (RNAi) WBPaper00026667
- C27B7.7: (RNAi) WBPaper00026667
- syd-2: (allele) WBPaper00003678; (RNAi) WBPaper00026667
- gsa-1 (Guanine nucleotide-binding protein G(s) subunit alpha): (RNAi) WBPaper00026667
- hid-1: (allele) WBPaper00038420
- snn-1: (RNAi) WBPaper00026667
- exc-7: (allele) WBPaper00006029
- rskn-2: (RNAi) WBPaper00026667
- unc-63: (allele) WBPaper00000484; (allele) WB:WBVar00275208
- egl-8: (allele) WBPaper00035198; (RNAi) WBPaper00026667; (RNAi) WBPaper00036653
- dnbp-1 (SH3 domain-containing GRB2-like protein;SH3 domain-containing protein): (RNAi) WBPaper00026667
- C25A8.5: (RNAi) WBPaper00026667
- pdhk-2: (RNAi) WBPaper00026667
- ins-22: (RNAi) WBPaper00026667
- pkc-1: (allele) WBPaper00031535; (RNAi) WBPaper00026667
- cha-1: (allele) WBPaper00006029; (allele) WB:WBVar00095135
- tbc-7: (RNAi) WBPaper00026667
- T28D6.6: (RNAi) WBPaper00026667
- pph-6 (Serine/threonine-protein phosphatase 6 catalytic subunit): (RNAi) WBPaper00026667
- unc-78: (RNAi) WBPaper00026667
- bpnt-1: (RNAi) WBPaper00026667
- C41C4.16: (RNAi) WBPaper00026667
- T08B1.4: (RNAi) WBPaper00026667
- shc-3: (RNAi) WBPaper00026667
- exc-6 (Excretory canal abnormal protein 6): (RNAi) WBPaper00026667
- nra-4: (allele) WBPaper00034730
- osm-9: (RNAi) WBPaper00026667
- F53F10.9: (allele) WBPaper00038528
- Y69E1A.3: (RNAi) WBPaper00026667
- C06A1.3: (RNAi) WBPaper00026667
- exoc-7: (allele) WBPaper00040841
- C34F11.5: (RNAi) WBPaper00026667
- rab-3: (allele) WBPaper00035198; (allele) WBPaper00044486; (RNAi) WBPaper00026667
- elpc-3 (Elongator complex protein 3): (allele) WBPaper00034713
- Y71H2AL.2: (RNAi) WBPaper00026667
- F42G4.6: (RNAi) WBPaper00026667
- mctp-1: (allele) WBPaper00059962
- F23H11.4: (RNAi) WBPaper00026667
- hgrs-1: (RNAi) WBPaper00026667
- W10C8.5 (arginine kinase): (allele) WBPaper00050231
- hlb-1 (Liprin-beta homolog): (allele) WBPaper00033002
- C24H11.2: (RNAi) WBPaper00026667
- daf-19: (allele) WBPaper00032252; (allele) WBPaper00053550
- end-1: (allele) WBPaper00045008
- mel-46: (allele) WBPaper00051184
- zig-7: (RNAi) WBPaper00026667
- K11G12.9 (ncRNA): (allele) WBPaper00042180
- unc-115: (RNAi) WBPaper00026667
- pkc-2: (allele) WBPaper00041109
- gskl-2: (RNAi) WBPaper00026667
- unc-64: (allele) WBPaper00004721; (allele) WBPaper00006029; (RNAi) WBPaper00032267
- T01D1.7: (RNAi) WBPaper00026667

Phenotype: aldicarb resistant
Animals fail to respond to the concentration of aldicarb that elicits a response in control animals. Alternatively, animals require increased concentration or longer exposure to this compound to elicit the response compared to control animals.
Identifier: WBPhenotype:0000017
Parent terms: is a aldicarb response variant; is a acetylcholinesterase inhibitor resistant; is a chemical resistant
